# chr1 26269979 26273969

Organism: Arabidopsis thaliana
Source: miEAA, miRBase Cluster precursor

microRNAs (3):
ath-MIR395d ath-MIR395e ath-MIR395f
